GO term: meiotic cell cycle
Species: Danio rerio
Database: Gene Ontology annotations
Description: Progression through the phases of the meiotic cell cycle, in which canonically a cell replicates to produce four offspring with half the chromosomal content of the progenitor cell via two nuclear divisions.
Identifier: GO:0051321
Parent terms: is a cell cycle; is a reproductive process; part of sexual reproduction
Child terms with annotated genes: meiotic cell cycle process (48)
Aspect: biological process
Evidence codes: IBA biological aspect of ancestor; IEA electronic annotation; IMP mutant phenotype; ISS sequence or structural similarity

Genes annotated directly (9):
- pld6 (phospholipase D family, member 6): involved in, ISS; IBA
- rpa1 (replication protein A1): involved in, IBA
- hormad1 (HORMA domain containing 1): involved in, ISS
- blm (BLM RecQ like helicase): acts upstream of or within, IMP PMID:35436990
- mki67 (marker of proliferation Ki-67): involved in, IBA
- tubgcp3 (tubulin gamma complex component 3): involved in, IBA
- meioc (meiosis specific with coiled-coil domain): involved in, IEA
- piwil2 (piwi-like RNA-mediated gene silencing 2): involved in, IMP PMID:18833190
- tex11 (testis expressed 11): involved in, IEA

Further genes annotated to more specific terms (46):
rmi1 msh5 sgo2 tex14 trip13 mre11a smc1b mus81 ncaph2 firrm gb:ex154042 nuf2 bag6l rad50 atm tex15 spata22 e2f5 cenpx aspm top2a adad1 shoc1 si:ch211-199g17.9 rad51d
ncapd2 prdm9 mlh1 spire2 iho1 rad54b ttk sycp1 tdrd9 m1ap slx4 terb2 pttg1 top2b ndc80 spire1a rad54l meiob rnf212 mei4 mnd1
